transcription-dependent tethering of RNA polymerase II gene DNA at nuclear periphery (GO:0000972)
Caenorhabditis elegans, WormEnrichr library Coexpression Predicted GO Biological Process 2018

Set type: genes predicted for the term from their co-expression with genes already linked to it

Genes (129):
act-2, ani-1, apc-1, ari-1.3, aspm-1, athp-2, bath-42, bub-3, capg-2, cdk-1, cid-1, cku-70, crml-1, ctf-4, cyb-1, cyk-4, czw-1, ddx-17, drp-1, drsh-1, dscc-1, dsh-2, efl-1, eftu-2, emb-5,
ergo-1, eri-1, F52B5.2, fcd-2, fzy-1, gld-3, glp-1, gon-4, hat-1, hcf-1, hcp-1, hcp-6, him-1, him-17, hira-1, hsr-9, icp-1, ifet-1, imb-2, imb-3, isw-1, kle-2, knl-1, lex-1, lin-35,
lin-53, lin-65, lmn-1, lrr-1, mcm-10, mcm-4, mcm-7, meg-4, mes-4, mlh-1, mre-11, msh-2, mtr-4, mus-101, nasp-2, nop-1, npp-10, npp-11, npp-14, npp-15, npp-19, npp-2, npp-21, npp-3, npp-5,
npp-6, npp-8, orc-1, orc-5, pam-1, pash-1, patr-1, pcn-1, pig-1, plk-1, pold-1, pole-1, prmt-9, prp-19, prp-8, rae-1, rcor-1, rga-3, rict-1, rnr-1, rod-1, rpa-1, rpn-2, scc-1, sftb-1,
sin-3, skp-1, slc-17.2, smc-4, spd-2, spd-5, spt-16, sun-1, swsn-2.2, T16G12.6, T19H12.2, tba-1, tba-2, tbg-1, tftc-3, tim-1, top-2, ubq-1, ubr-5, ulp-2, usp28, wapl-1, wdr-5.1, wee-1.3, zen-4,
zipt-2.4, ZK524.4, zyg-12, zyg-9
